SGK2 (Homo sapiens): relations recorded in MSigDB transcription factor motif sets

SGK2 has its expression controlled by AR; ATF3; EBF2; GFI1; HNF1A; MEIS1; NR3C1; REPIN1.